Set: MP:0002884 abnormal pharyngeal arch morphology
Species: Mus musculus
Database: Enrichr library MGI Mammalian Phenotype 2017
Set type: genes associated with a phenotype

Genes (34):
Ccm2, Rdh10, Vegfa, Opa1, Smad1, Tbx1, Hif1a, Csnk2a1, Rad17, Smad5, Dlx5, Prdm1, Gli3, Hira, Isl1, Lats2, Slc8a1, Rfc1, Mecom, Eng, Chrd, Ift122, Por, Frs2, Itgb1,
Dlc1, Ift88, Setd2, Vhl, Hsd17b7, Nr6a1, Fgf8, Cenpa, Hoxa3
